Organism: Homo sapiens
Source: miEAA, miRTarBase mature

microRNAs (1):
- hsa-miR-484

microRNA set: NYNRIN
